Set: 19755675-TableS6
Species: Homo sapiens
Database: Harmonizome dataset GeneSigDB Published Gene Signatures
Study: PMID:19755675
Link: http://genesigdb.org/genesigdb/signaturedetail.jsp?signatureId=19755675-TableS6
Set type: PubMedID
Association: gene-PubMedID associations by PubMedID of publication reporting gene signature
Measurement: association by data aggregation

Genes (413):
BLNK, AOX1, LCK, ISG20, CDC25B, PDE4B, STOM, H1-2, IDI1, CD3D, FADS3, FYB1, CCND2, HBB, FHL1, STK39, EPB41L2, GUCY1A1, TAGLN2, PRKCQ, ITPKB, SPTA1, PDLIM1, HLA-DPA1, S100A9,
USP20, ITM2A, XBP1, HOXA10, HLA-DMB, ITPR1, FXYD2, AP1S2, LRRC15, RAB13, FLI1, ANP32A, TMT1A, MARCKS, ANXA6, CORO1A, RASGRP1, SLAMF1, ACTN1, CD72, CTSC, HLA-DQB1, IQGAP2, DSTN, VDAC1,
IER2, FGFR1, CYBB, ADAM10, FAT1, EFNA1, TAPBPL, GOLGA3, RHOH, MAL, PRKCB, SYK, GSDME, LITAF, TERF2, MME, GRAMD4, SERPINB1, POU2AF1, TFDP1, SEMA6A, TIMP1, P4HA2, MERTK, WBP1L,
OAT, CD52, NOTCH3, DNTT, CD37, MX2, BTG3, RRP1B, LTB, NCAPD3, CD247, AEBP1, STAB1, CRMP1, RYBP, TRAT1, CASP1, SERTAD2, CD1C, DDIT4, LRIG1, ALCAM, GATA3, P2RX5, CD58,
ARHGEF10, RYK, GYPC, IGFBP4, COBL, AGL, SOCS2, NHERF1, FCGRT, WFS1, CD44, IFI44L, MAGED1, MPP1, CRYM, FOSB, SCHIP1, MSN, PON2, HLA-DMA, XYLT1, CD79B, LGALS1, IGF2BP3, PRDX4,
OLFML2A, ALDH1A2, ENG, IFI44, PTPRK, LSP1, GPI, GSAP, TBL1X, RCOR1, IGF1R, VLDLR, DEPP1, PNP, ANXA2, TYROBP, FUCA1, CLEC2B, CD38, IL3RA, IL32, DENND3, ADCY7, PTPN6, TRAM2,
ELOVL5, S100A11, RIMS3, FLNA, PPM1H, NUCB2, FRMD4B, ARL4C, GCLM, PRKACB, SMARCA2, NRIP1, NCF4, LMO2, TXN, SKAP2, JCHAIN, TKT, LAMP2, VAT1, ADA, IRAG2, IFITM1, RAG1, SLA,
LY86, THEMIS2, ICAM3, PGM1, F13A1, GNAQ, RGS1, SMCHD1, EPHB6, CAPN2, SLIT1, ITGA4, BCL7A, CD96, PROM1, AGPS, TMX4, DHRS7, GYG1, KLRK1, SELL, RGS10, CD99, DAD1, MYO10,
SPIB, DPEP1, RHOBTB3, SIK1, PRNP, SERPINB6, CSTB, TMSB15A, CBFA2T3, PKM, NR3C2, HLX, CLEC11A, RAP1GAP2, MTSS1, EFNB2, MAPKAPK3, GNG11, CSRP2, LST1, WT1, SDCBP, MS4A1, TSC22D2, PTPN7,
S100A8, ADARB1, BTK, AHNAK, S100A4, HBD, FNBP1, PCDH9, CTDSPL, SLC2A5, PLXNB2, CYB5A, FOS, ETS2, CDC42EP3, CD7, IGF2R, LASP1, ADGRE5, ECM1, TFDP2, PSAP, NID2, TNFRSF1B, TBC1D9,
TCEAL4, UCK2, CKAP4, RIPOR2, LPXN, TCFL5, NFKBIA, ITGB2, CCDC69, RRAGD, IL7R, FSCN1, ODC1, KCNN1, ZEB2, ABL1, CYBA, CAPG, IL1B, ID3, CITED2, SMAGP, GNA15, MEIS1, SH3BP5,
FGR, CDKN1A, UBE2E3, RPS4Y1, LAT, PLCH1, HIF1A, INPP5D, COL6A3, MX1, NFIL3, ADCY9, PARP1, RCAN1, UAP1, PDGFA, HCK, ANXA5, RCBTB2, CD34, SLC27A2, ANXA1, TSC22D3, AKR1C3, RAC2,
GADD45A, SAT1, EMP3, CR2, EMP1, ALOX5AP, RBMS1, TLE1, GNAI1, NBEAL2, ARL6IP5, HDAC4, EZR, SPARC, TUBA4A, NT5E, FCHSD2, S100A13, TNFAIP3, DAPK1, MBNL1, ITGA6, FLT3, PLP2, GLDC,
WASHC4, TES, BLK, IGLL1, BID, NDRG1, ALOX5, RAG2, CCNG2, NPTX2, SYNPO, MED13L, WASF1, IFITM2, ENO2, INSIG1, DUSP6, PRPS2, CBX4, CD2AP, BUB1B, POU4F1, IGFBP7, TSPYL5, PBX1,
ARHGEF4, FAM3C, IMPA2, RGL1, MXRA7, SORD, MTCL1, CD1E, CD69, PIK3C3, MTMR3, H1-0, HOXA5, CCNA1, NPY, BEX4, TSPAN7, TCL1A, TCF7, TMEM131L, CD1B, JARID2, SVIL, TRAF5, HIP1R,
PLSCR1, CCN2, CD19, PHYH, SYNE2, MPO, PTPRC, LILRA2, DYNLT1, EVI2B, SELENOW, MDK, FOXO1, BASP1, SH2D1A, PCLO, CD74, ANXA4, KLF6, GSN, NKG7, P2RY14, CD2, SOD1, CSF2RB,
TRIB2, MLLT11, DESI2, MYC, PTP4A3, AKR1B1, DDX3Y, SMAD7, CD3E, S100A10, PECAM1, CEBPB, PRKAR2B
